# Arnt (aryl hydrocarbon receptor nuclear translocator)

Organism: Mus musculus
Source: TFLink, small- and large-scale evidence

Targets (9):
- Atxn3 (ataxin 3)
- Cyp1a1 (cytochrome P450, family 1, subfamily a, polypeptide 1)
- Cyp1a2 (cytochrome P450, family 1, subfamily a, polypeptide 2)
- Cyp1b1 (cytochrome P450, family 1, subfamily b, polypeptide 1)
- E2f2 (E2F transcription factor 2)
- Senp2 (SUMO/sentrin specific peptidase 2)
- Sim1 (single-minded family bHLH transcription factor 1)
- Sumo1 (small ubiquitin-like modifier 1)
- Th (tyrosine hydroxylase)
